Organism: Homo sapiens
Source: Enrichr library Rummagene signatures
Set type: gene sets mined from supplementary tables of open-access papers
Resource: https://rummagene.com/

Labelled up (338):
ACADM, ACADVL, ACSL1, ACTA2, ADAP2, ADGRF5, ADGRG3, ALAS2, ALDOC, ANGPTL1, ANGPTL4, ANXA3, AOC3, AP3M2, AQP7, AQP7B, AQP7P3, AQP9, ARHGEF12, ARL4A, ASB14, ASGR2, ATP1A3, BAG1, BCL2L1,
BCL6, BLVRB, BMAL1, BST1, BTNL9, C1QTNF9, C1QTNF9B, C3AR1, CA1, CASP4, CASP5, CAV1, CAVIN2, CCL18, CCL3, CCL3L1, CCL3L3, CCR1, CD14, CD163, CDC27, CDC42BPA, CEP19, CFAP61, CHORDC1,
CHST9, CKS2, CLEC4D, CLEC6A, CNTNAP3, CNTNAP3B, CNTNAP3C, COL1A1, COL3A1, COQ5, COX6B1, COX7B, CPPED1, CPT1A, CR1, CR1L, CREB5, CSDC2, CXCR1, CYP1B1, CYP2J2, CYP4F3, DCAF10, DDX3Y, DGAT2,
DMTN, DPT, DRAM1, DSC1, DYNLL1, DYSF, ECH1, EDNRB, EGLN3, EIF1AX, EIF1AY, ELAPOR1, EMC2, ENAM, ENPP7, EPB41, F5, F8, FABP4, FABP5, FABP5P3, FAXDC2, FBLN5, FBXO32, FBXO40,
FBXO7, FCGR1A, FCGR1BP, FCGR2A, FCGR2B, FCGR2C, FECH, FGF12, FHL5, FKBP8, FLT3, FPR1, FRZB, FSTL3, GABPB2, GASK1B, GCOM1, GGTA1, GLUL, GOT1, GPAM, GPCPD1, GPR22, GRN, GSN,
GSPT1, GYPA, GYPB, GYPC, GYPE, H4C1, H4C11, H4C12, H4C13, H4C14, H4C15, H4C16, H4C2, H4C3, H4C4, H4C5, H4C6, H4C8, H4C9, HLA-DQA1, HLA-DQA2, HLA-DQB1, HLA-DQB2, HLX, HMGB2,
HMGN2, HRH2, HSPH1, IGF2BP2, IL13RA1, IL1R2, IRAK3, ISCU, JAZF1, KCNAB1, KCNJ2, KDM5D, KLHL38, KRT1, KRT23, LDB3, LIN7A, LIPN, LMO3, LMOD2, LOXL2, LRRC39, LUM, MAFB, MAPT,
MBOAT7, MEGF9, MEOX2, MERTK, MFAP3L, MFAP5, MGST1, MIMS2, MKRN1, MKRN4P, MLYCD, MMD, MME, MMP16, MMP25, MMP9, MPLKIP, MT-ND6, MT1X, MT2A, MYBL1, MYL4, MYL6, MYLK, MYO15B,
MYOM2, MYZAP, NALF2, NAMPT, NEB, NFE2L1, NID1, NNT, NPPA, NPPB, NPR3, NPRL3, NRG1, NUDT7, OAZ2, ODC1, OGN, OR51E1, OSBP2, PCGF5, PDK4, PDLIM3, PDZK1IP1, PECAM1, PGAM2,
PGLYRP1, PIGC, PITHD1, PLCE1, PLEK2, PLIN4, PLPP3, POLR2M, POSTN, PPARGC1B, PPID, PPP1R12B, PPP1R3A, PPP1R3C, PRELP, PREX2, PRKAR2B, PSD3, PTGDR, PTGS2, PTN, PYGL, R3HDM4, RALB, RASSF4,
RBM47, RETREG1, RGCC, RGS4, RGS5, RILP, RNF125, RNF182, RPL13, RPS24, RPS4X, RSRP1, S1PR3, SCN2B, SELENBP1, SELENOP, SERPINA3, SERPINF1, SFRP4, SGK1, SLC11A1, SLC16A7, SLC22A4, SLC25A20, SLC25A37,
SLC38A3, SLC4A1, SLC6A8, SLC8A1, SLN, SLX4IP, SMOC2, SNCA, SNRPN, SNURF, SNX3, SOCS3, SOD2, SORT1, SPARCL1, SPHKAP, SPON1, SRGN, SRRD, ST8SIA6, STAT4, STEAP4, STRADB, TBX5, TCIM,
THBS1, THBS4, THY1, TIMP3, TIMP4, TLR2, TLR8, TM4SF1, TMCC3, TMEM182, TMEM63B, TMEM71, TNFRSF10A, TNFRSF10B, TNFRSF10C, TNFRSF10D, TNFRSF12A, TNFSF10, TNNT1, TNNT3, TNS1, TP53INP2, TPCN1, TRAK2, TSPAN5,
TSPAN7, TUBB1, TXLNB, TXNIP, USP9Y, UTY, VSIG4, WDFY3, XIRP1, XPO1, YBX3, ZBTB16, ZDHHC2

Gene set: PMC8767007-Table 2.XLSX-CVD CKD ALL UD-UP ALL CVD
Study: PMC8767007
